Gene list: Goiter
Species: Homo sapiens
Database: Harmonizome dataset CTD Gene-Disease Associations
Description: Enlargement of the THYROID GLAND that may increase from about 20 grams to hundreds of grams in human adults. Goiter is observed in individuals with normal thyroid function (euthyroidism), thyroid deficiency ( HYPOTHYROIDISM), or hormone overproduction ( HYPERTHYROIDISM). Goiter may be congenital or acquired, sporadic or endemic ( GOITER, ENDEMIC). (Experimental Factor Ontology, EFO_0004283)
Link: http://ctdbase.org/detail.go?type=disease&acc=MESH:D006042
Set type: disease
Association: gene-disease associations by manual literature curation
Measurement: association by literature curation

Genes (56):
- TG (thyroglobulin)
- SLC26A4 (solute carrier family 26 member 4)
- CLCN5 (Cl-/H+ antiporter 5)
- TPO (thyroid peroxidase)
- THRA (thyroid hormone receptor alpha)
- THRB (thyroid hormone receptor beta)
- DIO1 (iodothyronine deiodinase 1)
- CASP3 (caspase 3)
- SLC5A5 (solute carrier family 5 member 5)
- TSHB (thyroid stimulating hormone subunit beta)
- CAT (catalase)
- JUN (Jun proto-oncogene, AP-1 transcription factor subunit)
- NR1I3 (nuclear receptor subfamily 1 group I member 3)
- BIRC5 (baculoviral IAP repeat containing 5)
- APP (amyloid beta precursor protein)
- ATP1B3 (ATPase Na+/K+ transporting subunit beta 3)
- DIO2 (iodothyronine deiodinase 2)
- DUSP1 (dual specificity phosphatase 1)
- NR4A2 (nuclear receptor subfamily 4 group A member 2)
- IL4 (interleukin 4)
- CSNK1A1 (casein kinase 1 alpha 1)
- TRIP4 (thyroid hormone receptor interactor 4)
- ING2 (inhibitor of growth family member 2)
- DNM1 (dynamin 1)
- PPARG (peroxisome proliferator activated receptor gamma)
- MT4 (metallothionein 4)
- NEDD8 (NEDD8 ubiquitin like modifier)
- BAX (BCL2 associated X, apoptosis regulator)
- SNAP29 (synaptosome associated protein 29)
- ACO1 (aconitase 1)
- CAMK2A (calcium/calmodulin dependent protein kinase II alpha)
- IGF1 (insulin like growth factor 1)
- SOD2 (superoxide dismutase 2)
- SELENOK (selenoprotein K)
- GJA5 (gap junction protein alpha 5)
- STAG2 (STAG2 cohesin complex component)
- PTGS2 (prostaglandin-endoperoxide synthase 2)
- POU3F4 (POU class 3 homeobox 4)
- CDKN1A (cyclin dependent kinase inhibitor 1A)
- CCL2 (C-C motif chemokine ligand 2)
- HSPA9 (heat shock protein family A (Hsp70) member 9)
- PRKCE (protein kinase C epsilon)
- FUNDC2 (FUN14 domain containing 2)
- CA2 (carbonic anhydrase 2)
- POU2F1 (POU class 2 homeobox 1)
- NFIC (nuclear factor I C)
- ANGPTL4 (angiopoietin like 4)
- CYP3A5 (cytochrome P450 family 3 subfamily A member 5)
- ARL10 (ARF like GTPase 10)
- TTR (transthyretin)
- NPR3 (natriuretic peptide receptor 3)
- XBP1 (X-box binding protein 1)
- CSK (C-terminal Src kinase)
- FABP2 (fatty acid binding protein 2)
- CA3 (carbonic anhydrase 3)
- CD86 (CD86 molecule)
